microRNA set: positive regulation of inositol phosphate biosynthetic process (GO:0060732)
Species: Mus musculus
Database: miEAA, GO Annotations indirect mature

microRNAs (15):
mmu-miR-362-3p mmu-miR-329-3p mmu-miR-324-3p mmu-miR-301b-3p mmu-miR-7a-2-3p mmu-miR-7a-1-3p mmu-miR-24-3p mmu-miR-466i-3p mmu-miR-466f-3p mmu-miR-21a-3p mmu-miR-181b-5p mmu-miR-17-5p mmu-miR-374c-5p mmu-miR-9-5p mmu-miR-19b-3p
